nickel cation transmembrane transporter activity
Escherichia coli K-12, Gene Ontology annotations

Enables the transfer of nickel (Ni) cations from one side of a membrane to the other.

Identifier: GO:0015099
Parent terms: is a transition metal ion transmembrane transporter activity
Child terms with annotated genes: ABC-type nickel transporter activity (2)
Aspect: molecular function
Evidence codes: IBA biological aspect of ancestor; IDA direct assay; IEA electronic annotation; IMP mutant phenotype

Genes annotated directly (4):
- nikB (Ni(2(+)) ABC transporter membrane subunit NikB): enables, IMP PMID:7934931; IEA
- rcnA (Ni(2(+))/Co(2(+)) exporter): enables, IMP PMID:15805538; IEA; IBA
- corA (Ni(2(+))/Co(2(+))/Mg(2(+)) transporter): enables, IDA PMID:16835234; IBA
- nikC (Ni(2(+)) ABC transporter membrane subunit NikC): enables, IMP PMID:7934931; IEA

Further genes annotated to more specific terms (2):
- nikD (Ni(2(+)) ABC transporter ATP binding subunit NikD)
- nikE (Ni(2(+)) ABC transporter ATP binding subunit NikE)
